KIF26B-AS1
Homo sapiens, Enrichr library lncHUB lncRNA Co-Expression

Set type: genes whose expression correlates most with the named gene across public RNA-seq samples
Resource: https://amp.pharm.mssm.edu/lnchub/

Genes (100):
- GDAP2 (ganglioside induced differentiation associated protein 2)
- ZNF805 (zinc finger protein 805)
- VMP1 (vacuole membrane protein 1)
- SPDYE1 (speedy/RINGO cell cycle regulator family member E1)
- MYSM1 (Myb like, SWIRM and MPN domains 1)
- ZBED6 (zinc finger BED-type containing 6)
- VPS13B (vacuolar protein sorting 13 homolog B)
- ALMS1 (ALMS1 centrosome and basal body associated protein)
- H2BC14 (H2B clustered histone 14)
- FAM227A (family with sequence similarity 227 member A)
- SHPRH (SNF2 histone linker PHD RING helicase)
- DSPP (dentin sialophosphoprotein)
- BRWD1 (bromodomain and WD repeat domain containing 1)
- SPDYE5 (speedy/RINGO cell cycle regulator family member E5)
- RGPD6 (RANBP2 like and GRIP domain containing 6)
- INO80D (INO80 complex subunit D)
- SLC60A2 (solute carrier family 60 member 2)
- OR2D2 (olfactory receptor family 2 subfamily D member 2)
- NEBL (nebulette)
- TAS2R20 (taste 2 receptor member 20)
- ZBTB37 (zinc finger and BTB domain containing 37)
- H2BC18 (H2B clustered histone 18)
- MAK (male germ cell associated kinase)
- RGPD8 (RANBP2 like and GRIP domain containing 8)
- ANKRD36B (ankyrin repeat domain 36B)
- ZNF286A (zinc finger protein 286A)
- TAS2R3 (taste 2 receptor member 3)
- ATXN1 (ataxin 1)
- BTBD18 (BTB domain containing 18)
- SFT2D2 (SFT2 domain containing 2)
- ANKRD36 (ankyrin repeat domain 36)
- OR8B8 (olfactory receptor family 8 subfamily B member 8)
- GPR52 (G protein-coupled receptor 52)
- ELOA3BP (elongin A3 family member B, pseudogene)
- TAS2R30 (taste 2 receptor member 30)
- NOTCH2NLA (notch 2 N-terminal like A)
- TYW5 (tRNA-yW synthesizing protein 5)
- DGKH (diacylglycerol kinase eta)
- TAS2R31 (taste 2 receptor member 31)
- TAS2R13 (taste 2 receptor member 13)
- ADAM20 (ADAM metallopeptidase domain 20)
- TEX47 (testis expressed 47)
- ANKRD61 (ankyrin repeat domain 61)
- DNAH14 (dynein axonemal heavy chain 14)
- ZFHX4 (zinc finger homeobox 4)
- AGO3 (argonaute RISC catalytic component 3)
- POU5F2 (POU domain class 5, transcription factor 2)
- ZNF81 (zinc finger protein 81)
- MAP3K2 (mitogen-activated protein kinase kinase kinase 2)
- PRSS48 (serine protease 48)
- OCLM
- TAS2R4 (taste 2 receptor member 4)
- BIRC6 (baculoviral IAP repeat containing 6)
- USP45 (ubiquitin specific peptidase 45)
- ANKRD36C (ankyrin repeat domain 36C)
- PHC3 (polyhomeotic homolog 3)
- SLC9C1 (solute carrier family 9 member C1)
- ZNF717 (zinc finger protein 717)
- TNRC6B (trinucleotide repeat containing adaptor 6B)
- KMT2C (lysine methyltransferase 2C)
- GJA9 (gap junction protein alpha 9)
- SUMO4 (small ubiquitin like modifier 4)
- RGPD5 (RANBP2 like and GRIP domain containing 5)
- ELOA3DP (elongin A3 family member D, pseudogene)
- TAS2R19 (taste 2 receptor member 19)
- SPDYE2 (speedy/RINGO cell cycle regulator family member E2)
- LCOR (ligand dependent nuclear receptor corepressor)
- KCNRG (potassium channel regulator)
- OR8B4 (olfactory receptor family 8 subfamily B member 4)
- SPDYE2B (speedy/RINGO cell cycle regulator family member E2B)
- WDR74 (WD repeat domain 74)
- MBD5 (methyl-CpG binding domain protein 5)
- WDPCP (WD repeat containing planar cell polarity effector)
- EBLN2 (endogenous Bornavirus like nucleoprotein 2)
- ZNF451 (zinc finger protein 451)
- ZNF460 (zinc finger protein 460)
- RBM15 (RNA binding motif protein 15)
- HAPSTR1 (HUWE1 associated protein modifying stress responses)
- GCNT7 (glucosaminyl (N-acetyl) transferase family member 7)
- CDR1 (cerebellar degeneration related 1)
- SPDYE6 (speedy/RINGO cell cycle regulator family member E6)
- CLDN20 (claudin 20)
- TAS2R43 (taste 2 receptor member 43)
- TAS2R39 (taste 2 receptor member 39)
- AGO2 (argonaute RISC catalytic component 2)
- DIP2C-AS1 (DIP2C antisense RNA 1)
- UBN2 (ubinuclein 2)
- CCDC7 (coiled-coil domain containing 7)
- SPDYE16 (speedy/RINGO cell cycle regulator family member E16)
- ZNF124 (zinc finger protein 124)
- GPR82 (G protein-coupled receptor 82)
- RC3H1 (ring finger and CCCH-type domains 1)
- MTX3 (metaxin 3)
- ELOA3P (elongin A3, pseudogene)
- ATAD2B (ATPase family AAA domain containing 2B)
- SPATA31G1 (SPATA31 subfamily G member 1)
- TAS2R46 (taste 2 receptor member 46)
- TAS2R50 (taste 2 receptor member 50)
- KIAA0825 (KIAA0825)
- SMG1 (SMG1 nonsense mediated mRNA decay associated PI3K related kinase)
